Organism: Homo sapiens
Source: MSigDB 2026.2.Hs, GO biological process

Members (46):
ABL1 ATF2 BID BOK CAPN10 CARM1 CARTPT CASP6 CAST CFLAR DNMT3A EDNRA EIF2S1 GSN IL6 ISL1 JAK2 KRT8 MDK MIR182 MIR4516 MIR675 NEUROD1 NFKBIZ NPC1
NUPR1 PIAS4 PKHD1 PLA2G1B PLA2R1 PPARA PRKAA1 PRKAA2 RB1 RYR2 SERPINB13 SFRP4 SIX3 SRSF6 TCF7L2 TIA1 USP17L24 WFS1 YAP1 ZFP36 ZFP36L1

Set: GOBP_EPITHELIAL_CELL_APOPTOTIC_PROCESS
epithelial cell apoptotic process
Exact source: GO:1904019
